microRNA set: RZZ complex (GO:1990423)
Species: Mus musculus
Database: miEAA, GO Annotations indirect mature

microRNAs (2):
- mmu-miR-15a-5p
- mmu-miR-1896
